Regulator (lncRNA or gene): MACC1-AS1 (MACC1 antisense RNA 1)
Species: Homo sapiens
Database: LncTarD

Positively regulated targets (3):
- SMAD2 (SMAD family member 2): Nasopharynx carcinoma, ceRNA(miR-145), cell stemness(+); PMID 32058221
- TWIST1 (twist family bHLH transcription factor 1): Ischemic stroke, ceRNA(miR-6867-5p), angiogenesis(+);cell proliferation(+);cell migration(+);apoptosis process(-); PMID 32793720
- TGFB1 (transforming growth factor beta 1): Hepatocellular carcinoma, ceRNA(miR-663), cell migration(+);cell invasion(+); PMID 32267834

Negatively regulated targets (1):
- LAST1/2: Non-small cell lung cancer, cell stemness(+);Hippo signaling pathway(-); PMID 32401390
